# osteogenic cell

Organism: Homo sapiens
Source: Harmonizome dataset TISSUES Text-mining Tissue Protein Expression Evidence Scores
Set type: tissue
Association: protein-tissue associations from automated text-mining of biomedical literature
Measurement: association by text-mining

One of the cell's in the inner layer of the periosteum that forms osseous tissue. (BRENDA Tissue and Enzyme Source Ontology, BTO_0002050)

Genes (1399):
BGLAP, ALPL, ALPG, ALPP, RUNX2, TNFRSF11B, PTH, ACP3, BMP2, TNFSF11, SPP1, CTSK, SP7, IBSP, SOST, NFATC1, PTHLH, CALCA, CALCR, TGFB1, SPARC, IGF1, DKK1, COL1A1, FGF23,
BMP7, IL6, DCSTAMP, PHEX, SEBOX, DLX5, FOS, LRP5, BMP4, TNF, VDR, NFAT5, MMP13, COL1A2, FN1, TCIRG1, MSX2, MEPE, CSF1R, BMP6, FGF2, TNFRSF11A, CD44, PTH1R, NOG,
TRAF6, ESR1, CD34, CLCN7, IL1B, MMP9, OSCAR, JUN, ACP5, SRC, THY1, AKT1, IHH, PPARG, WNT3A, IL1A, VCL, BMP3, PTGS2, GJA1, CSF1, MGP, ATF4, SOX9, CD68,
CA2, DNAH8, IGFBP5, MITF, PSMC6, LEP, IL11, CXCL12, CASR, OSTM1, BGN, TYROBP, SMAD5, DCN, NELL1, FGFR2, ZNF384, OGN, KL, LRP6, VEGFA, CASP3, MAPK14, MMP1, MMP2,
FGF1, CTSS, ACAN, CDH11, ATP12A, ATP4A, FDPS, INS, SQSTM1, OCSTAMP, MCAM, SH3BP2, IGFBP3, MAPK8, ENPP1, SMURF1, ATP6V0A1, FOSL1, WNT10B, SFRP1, CYP27B1, BMPR2, ESR2, TGFB2, COL2A1,
WNT5A, ATP6V0A2, GDF2, POSTN, CSF2, IFITM5, DSPP, CREB1, BMP1, FGFR1, TIMP1, NOTCH1, GPNMB, NANOG, CCL3, FGFR3, BMPR1A, PDGFB, IGFBP4, TGFB3, OSM, MGAM, OMD, SOX2, ITGAV,
PTGER4, CBL, TXLNG, HBA2, HBA1, CCN2, SMAD4, AR, COL10A1, CDH2, ALB, ITGB3, VAV3, PCNA, MMP14, TNFSF10, MYOD1, TWIST1, CCL2, ATP6V0D2, CTSL, CEMP1, MMP3, PSMA7, HNF4A,
KLF10, IGFBP6, ITGAM, EFNB2, EPHB4, SMAD2, SMAD6, CTSB, NES, TP53, PXN, ID1, OAF, BAX, MAPK3, MIR4315-2, MIR4315-1, ITGB1, AXIN2, P2RX7, TSPO, SATB2, SIGLEC15, CCN1, CLEC2D,
HEBP1, TMEM119, AHSG, CCND1, SMAD9, PTN, LOX, FRZB, CSK, WWTR1, KNTC1, SFRP2, NACA3P, BMP5, FLT1, NFKBIA, PTPN12, IAPP, VCAM1, NR3C1, SLC9B2, WNT7B, STAT3, TIMP2, ANGPT1,
CEBPD, IL17A, IGFBP2, CALM1, IGF2, SYK, GPR68, CALM3, CALM2, FMOD, JUND, TNFRSF1A, SNX10, LEF1, GAB2, PLAU, MTOR, DKK2, CFD, TWIST2, H4C13, H4C16, GC, AMELY, CCR1,
SFRP4, RAC1, H4C3, H4C2, H4C1, H4C6, H4C5, H4C4, H4C12, H4C11, H4C9, H4C8, H4C15, ANXA5, H4C14, AMELX, GSN, ICAM1, TFE3, MSX1, LPL, GSK3B, SMAD3, ANXA2, PLG,
JAG1, RAC3, HIF1A, RAP1A, NFATC2, TGFBR2, SVEP1, FOSB, SHH, TLR4, EMC3, SLA2, EDA, PTPN11, DLX3, CHRD, MBTPS1, CLEC4D, IL6R, GDF5, TREM2, SMAD7, EGR1, COL6A1, PTPRD,
KLK3, TNC, STAT1, GPRC6A, GAPDH, PTPRO, HACD1, BCL2L11, NACA, TERT, CEBPZ, LTA, ADCY2, ADAM8, ACVR1, TGM2, GJC1, CHD9, NF1, AMBN, FABP4, GLB1, MECOM, IL34, WIF1,
CYP24A1, PTPN3, CCN4, EIF2AK3, IL1RN, NOS3, LTF, TNFRSF1B, B2M, FOXO1, WNT1, IL4, GLI1, HEY1, KDR, TGFBR1, SIRT1, GHR, PTGS1, RUNX1, INSR, LDLR, EDN1, PTCH1, SDC2,
DNTT, VWC2L, PROM1, FST, CTTN, IGFBP1, GUSB, FZD1, ASPN, PTK2B, SLC20A1, ENO2, GNAS, TRPV5, CASP8, NPNT, ANXA2R, KREMEN2, PDGFRB, ITGA5, LYZ, ANKH, LTBP1, SLC20A2, TCF4,
GALNT3, DLX6, HIVEP3, ADAM12, FASLG, CD4, RB1, IRS1, HDAC9, ACTB, IGF1R, PTS, LTBP3, JAK2, HDAC4, NOTCH2NLA, TLR2, MET, MAFB, NOTCH2, P2RY2, GLI2, LTBP2, ACVR2A, ACTG1,
TFEC, ID2, LEPR, FHL2, EGFR, WDR5, IL3, FKBP11, MYOG, JUNB, IL7, DMP1, MATK, CCN3, CTSC, CEBPB, DOCK5, ATP11A, VWF, CDC42, PTPRC, CXCL8, NOX1, CD38, ATP6V1A,
PTGES, OSTN, CD9, IRF6, ADIG, CDKN1A, GDF6, SPP2, TFEB, OSMR, CSN1S1, SLA, SDC1, HSD11B1, PLAA, RELB, CREB3L1, WWP1, NLK, KREMEN1, NPPC, GDF10, PANX3, CTPS1, MMP25,
HOXC8, ADM, NGFR, RGN, ESRRA, RXYLT1, ITGB8, SMO, HMOX1, MUL1, ITGB6, BMPR1B, RPL13A, CTNNB1, CD163, GDF7, CRP, IL18, S100G, SOX5, VCAN, RALA, CREB5, EDDM3A, SEMA4D,
USHBP1, COL11A2P1, PHF20, CA10, PKIG, MDM2, IGSF10, ITGB7, TMEM64, PGF, SEMA3A, DLK1, MDK, SOX6, SRPX2, FOXO4, NPS, SERPINH1, BCL2L1, FGF18, RHOU, HTR1B, ADIPOR1, FGF9, CASP9,
TFRC, HYLS1, MEF2C, RUNX3, GIT1, SDC3, PDE4A, GOLM2, KNG1, ALCAM, CDKN2A, KAZALD1, EGFL6, ITGA2, OTULINL, CTSD, WNT16, RGS2, ZFYVE16, COL11A2, HDAC3, CD80, ROR2, COL3A1, GBA1,
PDIA3, NDUFAB1, SIRPA, NPY, TYRO3, CHN2, SOD2, GTF2B, CSNK1A1L, SIRAL2, THBS2, CAMK2B, RAMP1, WNT5B, ADAMTS5, TAC1, CCDC170, AGER, PLEKHO1, EDNRA, MATN2, PLA2G1B, TOB2, RAC2, STC1,
CCL5, CCL13, HSD11B2, COMP, ACVR1B, KLF4, WNT3, USP6, CD47, PTGDS, S1PR2, NOX4, JDP2, MMD, MMP8, LIFR, MAPK9, CD19, FLT3, PDPN, LPAR4, LRRC17, EBF2, SETDB1, GHRL,
CXCL10, DECR1, BTK, ADAMTS4, CXCR4, ELF4, PLOD1, MED1, TRPV6, CST3, IL1R1, FBN1, PLCL1, ADAM9, NCAM1, SRY, MIR17, XBP1, CDH1, FAM20C, EXTL2, RNASEH2A, LGALS1, THPO, LMNA,
ITGB4, CAT, TRPV4, SNX9, GHSR, KITLG, HRAS, TRAM2, S100A4, H3-3B, H3-3A, SLC26A2, FZD9, PKD1, CALCRL, SMUG1, TF, PDLIM7, GIPR, ALK, EBF1, RPS19BP1, TYRP1, PPARA, MRC2,
TNFRSF12A, CXCL5, TSHR, HMGB1, GRB2, NFATC4, TBC1D25, ID3, PGR, VIP, BCKDHA, PTEN, EGR2, TNMD, TNFRSF6B, EMILIN3, PRKD1, TIMM10B, RELA, FLNA, PRKN, DLL1, TRPM7, SLC6A6, PRELID3B,
GFER, FGF4, ZNF281, TWSG1, FOXC2, NRP1, TAFAZZIN, TIMP3, ATP6V0D1, PPIP5K1, WNT11, GDF15, PAPPA, KAT2B, PARP1, STUB1, LCK, ALX4, ILK, FRS2, GAS6, NEK8, SLC39A1, PRRX1, CARD17P,
SLC23A2, PCOLCE, EMP1, ZNF467, RBPJ, EFNB1, ITGB2, HSF2, BMP8A, H3-7, ADAM19, CAV1, LGALS3, ADAM17, NHERF1, G6PD, MFAP2, NR1I2, TAB1, SOSTDC1, CAPNS1, PLOD3, WLS, CXCL13, SLCO5A1,
CD86, RSPO2, HSPA4, SMURF2, ADAMTS3, HMGCR, TOB1, WNT4, MMP7, ANXA7, DDR2, CAMK2G, DUSP2, KHDRBS3, HDAC1, PDGFRA, HIVEP2, FSHR, PAX5, SMARCA4, TAF8, FBXL12, TSC22D3, MYD88, CNR1,
BTBD16, CRTAP, FZD5, AXIN1, SBDS, ETS1, ARID4A, TLN1, HES1, ATP2B1, ANGPTL4, MESD, CD63, PPP3CA, AREG, MED20, LPXN, GFAP, MIR31, MAP2K3, INPP5D, RNF185, PLCG2, GPR55, AKT2,
IRS2, LUM, CCR2, HTRA1, HELLS, IKBKB, TMEM14A, THBS1, ADO, PDGFC, GSTA4, FUT4, SPHK1, PLAT, ENG, PIAS3, IL33, BSG, MMP10, PDZRN3, ADAMTS1, NT5E, COL24A1, APOE, FOXC1,
RXFP2, CXCL2, NGF, CLEC3B, ARHGEF3, GSTA3, RGS12, COLEC12, GSTA2, STAT6, MIF, CTF1, PGM1, GSTA1, SOCS3, PTK2, RFLNA, ATF6, CDH5, S100A9, BAMBI, PRELP, KIF3A, TGFBI, GLI3,
ITGA4, TRPV1, HPSE, PLS1, GGPS1, SERPINF1, CD40, NOS2, ADRB2, FOSL2, TM4SF20, TTC28, RXRB, PLOD2, ANO6, TMEM37, TRAF3, FGFR4, SWAP70, VCP, SUPT3H, GPHA2, CTSZ, FOXP3, BIRC5,
GATA4, CNMD, PAX6, POMC, ATP6AP1, S100A6, SHKBP1, RAMP3, PRDX1, NFIL3, LECT2, EWSR1, VEGFC, CCR5, HOXA10, DNM2, DCAF6, CFDP1, BECN1, SYT7, YY1, TAF12, VAV1, LGALS4, CLDN18,
TCF7, FZD8, CALD1, RHOF, RETN, TMT1A, LDLRAD4, EFNA2, SRR, WASF2, TNNT1, INSL3, ADAM10, PROS1, RPS6KB1, SCARB1, MME, NET1, CX3CR1, IL10, MST1, ATG7, NAMPT, HDAC6, CDK6,
THBS4, WAS, GDF1, NME1-NME2, MNX1, PLXND1, TLR9, GREM1, SDF4, BAGE3, KCNMA1, RNF31, CREBBP, SCARB2, CDK2, CDK4, SERPINE1, ATP6V1C1, SH3BP5, GNAQ, RIC8B, GNA11, TCTA, CHKA, NPSR1,
MTDH, TNFRSF25, LIMD1, PRR16, MMP12, ITLN1, LOXL2, VHL, DICER1, P2RY6, PTGFRN, TRPS1, CDKN1C, PSG5, NLE1, PPP1R12A, PLCG1, ID4, POU5F1, DCAF13, COL18A1, NFATC3, ZBTB40, CD164, DDIT4,
CXCL1, TAL1, SCUBE3, HCK, HSPD1, IRX5, SLC40A1, MRAS, PDE7B, IRX1, MOSPD1, TMED2, UCMA, RBM3, DDIT3, PDE1C, PBX1, PDE7A, PRDX5, ATIC, CLCN4, PSMD11, ITGA1, GNA15, PCDH8,
PDE1A, HARS1, ITGA8, ETF1, ATP5PB, BRMS1, BRMS1L, UBAP2L, DEFB103A, UBE3A, CCAR1, MOSPD2, HOXD11, HMMR, PDE3A, PDE4B, SLC1A3, DEFB103B, P2RY12, GALNT7, FIGNL1, BMP8B, LNX2, TUB, ATP5PD,
EZH2, DACH1, CAPG, TMBIM6, CAST, GDNF, NMB, PKDCC, RNF11, SLC1A1, ZNF239, ZNF233, HAS2, MAP1LC3B, KCNU1, ERN1, SESN3, MELK, TMEM176B, CREB3L3, GLRX5, TWF1, EAPP, HYOU1, HAS1,
ODC1, MAGEB18, IL17B, SRCAP, TNFSF12, USP5, OSR2, NMBR, GTF2F1, FAAH, MOSPD3, CITED1, BRINP3, ARHGAP27, HYAL3, PYGO2, CUTA, ADRB1, MAG, EIF5B, SERPINE2, SYF2, IL17RE, NCAPD2, RAB24,
EI24, NPR2, S100B, GPER1, ELK1, GLUL, HIVEP1, CNN2, IL17RD, MAB21L1, HYAL4, UPF2, ELOVL3, OPRM1, SLC45A2, PDCL3, GRP, H3C7, H3C8, H3C4, H3C12, H3C11, H3C2, TUBB2B, DVL2,
ABCD3, FKBP7, FKBP9, HPD, ERMN, FKBP6, CNP, FKBP3, PIEZO1, SESN1, LIX1, PLXDC1, SDHAF2, H3C6, GLO1, DDR1, PTPRZ1, SOX4, NPFFR2, CNOT8, SLC2A1, LOXL1, SLC1A2, CCKBR, H3C3,
H3C10, PENK, QRFPR, FKBP10, CTHRC1, ULK1, H3C1, CYSLTR2, CDC6, OXCT2, HAMP, ATP5F1A, CREB3L2, RAP2B, RAB1B, OGT, ECSIT, TUBA1A, CRYAB, PANX2, DLK2, KCNA1, EGFL8, GNL3, FKBP2,
DFFB, WDHD1, ASIC1, SLC17A9, BDNF, MAP1B, GCH1, ANXA4, EDN3, PHLDA2, SELENOW, UBA3, OXCT1, HSF1, EEF2, ANKRD23, GAS1, DIO2, GDF3, SSTR2, PLP1, CHAD, CLTA, SLC1A5, MYH7B,
DEFB4A, SSTR5, AFM, ERAS, APCDD1, GORASP2, PRDM5, CNTF, DSTN, GLIS1, TNK1, KRT31, RALGAPA1, YEATS4, IPO8, P2RY14, SSTR1, GPX3, SLC44A1, GUCY2C, NCDN, COL4A3, SLC29A2, FNDC3B, NPR1,
SULT1A3, RGS8, ZNF446, BLNK, TTBK2, ATP7A, MAOA, SELENOS, GPX1, ACAT1, CPXM1, DPAGT1, TANK, THRA, SEMA6B, MAP9, FGD6, NFE2L2, ST8SIA6, BAG4, BCAR1, SLC13A5, LCP2, MGMT, SLC11A2,
BCAN, MX2, HYAL1, GMFB, APP, KCNAB2, GBP4, IRF1, MYEF2, RPS12, SQLE, FGL1, GPX5, SORT1, ACP2, GPX4, MAP3K7CL, DPPA5, HOPX, THOP1, CYLD, PKD2, CRTAM, ENDOG, DENR,
ATP6V0C, NLRP12, SERPINF2, CTRC, STARD4, PPIF, CLEC5A, NUCB1, UGT8, PLEKHG2, ENTPD2, POU5F1B, DPM1, SLC14A1, KERA, CST5, DES, DEFB105B, WDFY3, ADRM1, WNT6, CCT2, ADCY8, SLC4A2, SDHD,
HYAL2, TSPAN5, DAAM1, TTL, TPM4, AIMP1, CLIC4, OPN5, RAB9A, CASP7, NCF1C, FKBP5, LRP4, SEPTIN4, SPI1, TRIP6, GRK6, MATN1, SLC38A5, CYP20A1, ALDOA, BOC, CCND3, RGS19, ADORA3,
KLHL27, CCRL2, NAPEPLD, CYP26B1, DDX60, LYVE1, TLL1, SEC13, NCF1, ANKRD28, IFNB1, GLIS3, LYN, PDZD2, ATP5IF1, MBTPS2, PANX1, CYP1A1, IFNG, AQP4, CNOT3, RELN, IFT122, GIT2, C1QB,
CILP, ATP6V0A4, LDHA, CD300LF, LPAR3, SEMA3D, CAV2, BBS2, MARS1, DUSP6, BEND3, COL4A6, ZNF79, HMBS, PRKACA, MAZ, RSPO1, HSPA8, NPAT, PMF1, TRAF5, NUCLEOLIN, ITGBL1, RD3, CSNK2A1,
CDH4, GALR1, MIR27B, ZBTB16, FKBP4, C1R, CCNC, SBNO2, JAK1, HSPA5, HAS3, RGS16, ITGB5, FAF1, ZMPSTE24, H2AC6, GRIN2D, TNFSF13B, IL13, MRC1, SPAM1, RXRA, GRPR, LRRK1, CCL22,
WNT9A, SDC4, CD40LG, YIPF2, HHIPL2, SLC22A8, MIR22, IL32, EMD, RNF146, ORAI1, PLXNA2, MBD2, NTF3, RGS7, SLC34A3, NOS1, COL15A1, MMEL1, FGF5, CD200, THNSL2, MAPT, CAMKK2, S1PR1,
CNR2, EPHA6, HSPA9, CMPK2, IFITM2, LAMA1, CTSO, SLC5A3, DNM3, PMP22, HPSE2, TDP1, WNT7A, IL3RA, TMSB4X, NDST3, BCL2A1, RPS19, TNFRSF14, EPHA8, CP, MAP3K7, TRPC7, CCN5, P3H1,
VKORC1L1, DVL1, DOK1, ITSN1, ZBTB2, SEMA7A, TFAP2A, HOXB2, CHIT1, SOX10, PTPRE, NUFIP1, IRF8, LIMK2, SULT1A4, CHI3L1, PPA1, EPHA2, BCL2, FLVCR2, SAR1A, CDK1, PISD, IDH2
